Gene set: synaptic transmission, cholinergic (GO:0007271)
Species: Danio rerio
Database: FishEnrichr library GO Biological Process 2018
Set type: genes annotated to a Gene Ontology biological process

Genes (22):
chrna1, chrna3, chrna4b, chrna5, chrna6, chrna7a, chrnb1, chrnb1l, chrnb2, chrnb3a, chrnb3b, chrnb4, chrnb5a, chrnb5b, chrnd, chrne, chrng, LOC101882451, ric3b, si:ch211-39a7, si:ch73-278m9, si:ch73-380n15
